# bile duct cell line

Organism: Homo sapiens
Source: Harmonizome dataset TISSUES Text-mining Tissue Protein Expression Evidence Scores
Set type: tissue
Association: protein-tissue associations from automated text-mining of biomedical literature
Measurement: association by text-mining

Genes (156):
MBD2, SDHB, RYR1, PPFIBP2, MMP7, GOPC, GGA3, TNFSF10, TNFRSF10A, CDK2, ROS1, PTGS2, HRH4, MAPK3, VEGFC, CASP8, MGAT5, BAX, TFF1, NAT1, CASP3, EGFR, HRH3, CFTR, ZSCAN18,
BCL2L1, TP53, NAE1, SPRR2A, EIF4E, TGFBR2, PARP1, SMAD4, NOS2, ANXA5, KRT19, CASP9, CLDN3, TNF, UBE2M, UBA3, OGG1, SLC25A16, TFF2, ETS1, AMBRA1, AHR, CCL15, TFF3, COPS5,
CDKN1B, GGT2P, NEK8, CDK5, EIF2AK3, IFNA1, MIR25, WNT2, FASLG, SSX4, SSX4B, SCG3, MET, SHC2, STK3, DCXR, SCGB2A1, IFT88, IL6, HAVCR1, NUPR1, RRM2B, AKT1, STK26, CXCL12,
DCK, GRN, LAMB3, MIR21, MAGEA3, GGT1, MUC1, SSTR2, CDO1, STYK1, SMO, ICOSLG, TJP1, WNT3, EZH2, CCN3, DCLK1, SCTR, CASP7, GUCY2C, NPR1, GSTA3, GSTA4, PPP1R15A, GSTA2,
GSTA1, EBAG9, PBK, CD274, TNFRSF1A, CASP4, BCL2, ASPH, AFP, SLC7A5, CALM2, CALM3, CALM1, SEMG1, CDH1, RPS6KA1, BBC3, RECK, PRDX1, CASP10, MAPK8, FLOT1, ALPG, ALPL, ALPP,
SERPINE1, LGALS3, ASXL1, PDCD4, DMBT1, HGF, CCND1, HPD, CFLAR, LCN2, RAP1A, DEFB1, CXCL8, PRDX2, ANXA4, LGALS1, TCF4, IGF1R, HDAC6, KRAS, AHCY, XIAP, KRT20, TNFRSF10B, FTL,
SOX17, FTH1, CEACAM6, TERT, BIRC5, UBE2S
